Organism: Homo sapiens
Source: Enrichr library BioPlex 2017
Set type: proteins that physically interact with the named protein or belong to its complex
Resource: http://bioplex.hms.harvard.edu/

Genes (15):
- APOBEC3D (apolipoprotein B mRNA editing enzyme catalytic subunit 3D)
- CBLL2 (Cbl proto-oncogene like 2)
- CLK2 (CDC like kinase 2)
- CLK3 (CDC like kinase 3)
- ELAVL2 (ELAV like RNA binding protein 2)
- LUC7L (LUC7 like)
- LUC7L2 (LUC7 like 2, pre-mRNA splicing factor)
- NKAPD1 (NKAP domain containing 1)
- PNN (pinin, desmosome associated protein)
- SNIP1 (Smad nuclear interacting protein 1)
- SNRNP70 (small nuclear ribonucleoprotein U1 subunit 70)
- SREK1 (splicing regulatory glutamic acid and lysine rich protein 1)
- TRA2A (transformer 2 alpha homolog)
- U2AF2 (U2 small nuclear RNA auxiliary factor 2)
- ZC3H18 (zinc finger CCCH-type containing 18)

Set: SRSF10
